# pyrimidine nucleobase biosynthetic process

Organism: Arabidopsis thaliana
Source: Gene Ontology annotations
Aspect: biological process
Evidence codes: IBA biological aspect of ancestor; IEA electronic annotation

The chemical reactions and pathways resulting in the formation of pyrimidine nucleobases, 1,3-diazine, organic nitrogenous bases.

Genes annotated directly (1):
- PYR4 (pyrimidin 4): involved in, IEA

Genes annotated directly: involved in, IBA (5):
- AT4G02120 (CTP synthase family protein)
- AT2G34890 (CTP synthase family protein)
- AT1G30820 (CTP synthase family protein)
- emb2742 (CTP synthase family protein)
- AT3G54470 (uridine 5'-monophosphate synthase / UMP synthase (PYRE-F) (UMPS))

Further genes annotated to more specific terms (11):
- UKL2 (uridine kinase-like 2)
- AT4G25280 (P-loop containing nucleoside triphosphate hydrolases superfamily protein)
- CARA (carbamoyl phosphate synthetase A)
- UPP (uracil phosphoribosyltransferase)
- PYRD (pyrimidine d)
- UPS2 (ureide permease 2)
- AT3G60180 (P-loop containing nucleoside triphosphate hydrolases superfamily protein)
- UPS1 (ureide permease 1)
- PYRB (PYRIMIDINE B)
- NCS1 (permease, cytosine/purines, uracil, thiamine, allantoin family protein)
- PYR6 (P-loop containing nucleoside triphosphate hydrolases superfamily protein)

Identifier: GO:0019856
Synonyms: pyrimidine base anabolism; pyrimidine base biosynthesis; pyrimidine base biosynthetic process; pyrimidine base formation; pyrimidine base synthesis
Parent terms: is a pyrimidine nucleobase metabolic process; is a nucleobase biosynthetic process; is a pyrimidine-containing compound biosynthetic process
Child terms with annotated genes: 'de novo' pyrimidine nucleobase biosynthetic process (9); pyrimidine nucleobase salvage (4); uracil biosynthetic process (1)
